Organism: Homo sapiens
Source: miEAA, miRTarBase mature

microRNAs (13):
- hsa-miR-876-3p
- hsa-miR-1976
- hsa-miR-4760-5p
- hsa-miR-4443
- hsa-miR-4279
- hsa-miR-4476
- hsa-miR-650
- hsa-miR-376a-5p
- hsa-miR-3612
- hsa-miR-6876-5p
- hsa-miR-4254
- hsa-miR-8061
- hsa-miR-3690

microRNA set: SDR9C7
